Organism: Arabidopsis thaliana
Source: Gene Ontology annotations
Aspect: biological process
Evidence codes: IBA biological aspect of ancestor; IDA direct assay; IEA electronic annotation

Genes annotated directly (2):
- GLB3 (hemoglobin 3): acts upstream of or within, IDA PMID:11526234 | involved in, IEA; IBA
- HB2 (hemoglobin 2): involved in, IEA

GO term: oxygen transport
The directed movement of oxygen (O2) into, out of or within a cell, or between cells, by means of some agent such as a transporter or pore.
Identifier: GO:0015671
Parent terms: is a gas transport
